microRNA set: Regulation of Apoptosis
Species: Homo sapiens
Database: miEAA, miRPathDB Reactome mature

microRNAs (8):
- hsa-miR-651-3p
- hsa-miR-186-5p
- hsa-miR-615-3p
- hsa-miR-92a-3p
- hsa-miR-324-5p
- hsa-miR-653-5p
- hsa-miR-488-3p
- hsa-miR-331-3p
